Organism: Gallus gallus
Source: Gene Ontology annotations
Aspect: molecular function
Evidence codes: IBA biological aspect of ancestor; IEA electronic annotation

Genes annotated directly (2):
- ADSS1: enables, IEA; IBA
- ADSS2: enables, IEA; IBA

GO term: adenylosuccinate synthase activity
Catalysis of the reaction: L-aspartate + GTP + IMP = N(6)-(1,2-dicarboxyethyl)-AMP + GDP + 3 H+ + phosphate.
Identifier: GO:0004019
Parent terms: is a ligase activity, forming carbon-nitrogen bonds
